primary coenzyme Q10 deficiency 4
Drosophila melanogaster, Alliance of Genome Resources disease annotations

A primary coenzyme Q10 deficiency that has material basis in an autosomal recessive mutation of the ADCK3 gene on chromosome 1q42.13.

Identifier: DOID:0070241
Synonyms: autosomal recessive ataxia due to ubiquinone deficiency; autosomal recessive cerebellar ataxia type 2; autosomal recessive spinocerebellar ataxia 9; COQ10D4; COQ8A-related condition; COQ8A-RELATED DISORDERS
Parent terms: is a coenzyme Q10 deficiency disease; is a autosomal recessive cerebellar ataxia
Evidence codes: IEA electronic annotation

Associated genes (1):
- Coq8 (Coenzyme Q8): implicated, CEC (P{TRiP.GL00260}unspecified) PMID:28428331; CEC (P{TRiP.GL01574}unspecified) PMID:28428331; CEC (P{TRiP.HMS04484}unspecified) PMID:28428331 | implicated via orthology, IEA based on COQ8 (Sce), COQ8A (Hsa), Coq8a (Mmu)
